Compound: PD232751
Species: Homo sapiens
Database: Probes & Drugs

Targets (7):
- LMNA (lamin A/C): biochemical pActivity 5.15
- FTL (ferritin light chain): biochemical pActivity 4.85
- ALDH1A1 (aldehyde dehydrogenase 1 family member A1): biochemical pActivity 5.8
- SKA: biochemical pActivity 5.39
- KMT2A (lysine methyltransferase 2A): biochemical pActivity 4.55
- MAPT (microtubule associated protein tau): biochemical pActivity 4.35
- RORC (RAR related orphan receptor C): biochemical pActivity 4.72
